GO0003209 cardiac atrium morphogenesis
Mus musculus, miEAA, miRWalk GO mature

microRNAs (7):
- mmu-miR-146a-5p
- mmu-miR-15a-5p
- mmu-miR-17-5p
- mmu-miR-19b-3p
- mmu-miR-301b-3p
- mmu-miR-324-3p
- mmu-miR-34a-5p
